Disease: Apneic episodes in infancy
Species: Homo sapiens
Database: DisGeNET, all sources
UMLS: C3807980
Class: Finding

Score 0.1 to 0.3 (6):
- ACADSB (acyl-CoA dehydrogenase short/branched chain)
- FBP1 (fructose-bisphosphatase 1)
- HNRNPK (heterogeneous nuclear ribonucleoprotein K)
- KMT2A (lysine methyltransferase 2A)
- SCN4A (sodium voltage-gated channel alpha subunit 4)
- SCN5A (sodium voltage-gated channel alpha subunit 5)
